Gene set: sphingolipid catabolic process (GO:0030149)
Species: Danio rerio
Database: FishEnrichr library GO Biological Process GeneRIF Predicted zscore
Set type: genes predicted for the term from their co-expression with genes already linked to it

Genes (85):
- dusp6 (dual specificity phosphatase 6)
- heatr1 (HEAT repeat containing 1)
- klf17 (KLF transcription factor 17)
- igf2bp1 (insulin like growth factor 2 mRNA binding protein 1)
- frem1b (Fras1 related extracellular matrix 1b)
- dvl2 (dishevelled segment polarity protein 2)
- tfap2a (transcription factor AP-2 alpha)
- gata6 (GATA binding protein 6)
- wnt5b (wingless-type MMTV integration site family, member 5b)
- yap1 (Yes1 associated transcriptional regulator)
- chrd (chordin)
- prpf8 (pre-mRNA processing factor 8)
- wee1 (WEE1 G2 checkpoint kinase)
- ybx1 (Y box binding protein 1)
- snai1a (snail family zinc finger 1a)
- ftr82 (finTRIM family, member 82)
- jdp2b (Jun dimerization protein 2b)
- krt8 (keratin 8)
- gspt1l (G1 to S phase transition 1, like)
- smo (smoothened, frizzled class receptor)
- sox19a (SRY-box transcription factor 19a)
- boc (BOC cell adhesion associated, oncogene regulated)
- slc43a1a (solute carrier family 43 member 1a)
- id1 (inhibitor of DNA binding 1, HLH protein)
- smarca4a (SWI/SNF related BAF chromatin remodeling complex subunit ATPase 4a)
- akap12b (A-kinase anchoring protein 12b)
- sox2 (SRY-box transcription factor 2)
- lamb1a (laminin subunit beta 1a)
- jun (Jun proto-oncogene, AP-1 transcription factor subunit)
- efnb2b (ephrin B2b)
- ism1 (isthmin 1)
- tcf3a (transcription factor 3a)
- nolc1 (nucleolar and coiled-body phosphoprotein 1)
- sec24d (SEC24 homolog D, COPII coat complex component)
- vangl2 (VANGL planar cell polarity protein 2)
- gli2b (GLI family zinc finger 2b)
- sfrp1a (secreted frizzled-related protein 1a)
- ackr3b (atypical chemokine receptor 3b)
- rab11a (RAB11a, member RAS oncogene family)
- gna13b (G protein subunit alpha 13b)
- fzd7a (frizzled class receptor 7a)
- cyp2aa9 (cytochrome P450, family 2, subfamily AA, polypeptide 9)
- etv4 (ETS variant transcription factor 4)
- arf1 (ARF GTPase 1)
- mttp (microsomal triglyceride transfer protein)
- slc4a4a (solute carrier family 4 member 4a)
- elavl1a (ELAV like RNA binding protein 1a)
- crabp2b (cellular retinoic acid binding protein 2, b)
- akt2 (AKT serine/threonine kinase 2)
- wls (Wnt ligand secretion mediator)
- cad (carbamoyl-phosphate synthetase 2, aspartate transcarbamylase, and dihydroorotase)
- mych (myelocytomatosis oncogene homolog)
- pard6gb (par-6 family cell polarity regulator gamma b)
- gja1b (gap junction protein alpha 1b)
- ephb4b (eph receptor B4b)
- ajuba (ajuba LIM protein)
- foxa3 (forkhead box A3)
- nog2 (noggin 2)
- alcamb (activated leukocyte cell adhesion molecule b)
- fbl (fibrillarin rRNA 2'-O-methyltransferase)
- ror2 (receptor tyrosine kinase-like orphan receptor 2)
- inppl1a (inositol polyphosphate phosphatase like 1a)
- notch3 (notch receptor 3)
- dlc (deltaC)
- gpc4 (glypican 4)
- panx1a (pannexin 1a)
- grhl3 (grainyhead like transcription factor 3)
- nucleolin (nucleolin multifunctional protein)
- grhl1 (grainyhead like transcription factor 1)
- slc1a2b (solute carrier family 1 member 2b)
- mthfd1b (methylenetetrahydrofolate dehydrogenase (NADP+ dependent) 1b)
- ctnna1 (catenin alpha 1)
- sae1 (SUMO1 activating enzyme subunit 1)
- fabp7a (fatty acid binding protein 7, brain, a)
- selenon (selenoprotein N)
- csad (cysteine sulfinic acid decarboxylase)
- lama1 (laminin subunit alpha 1)
- carm1 (coactivator associated arginine methyltransferase 1)
- amotl2a (angiomotin like 2a)
- pcna (proliferating cell nuclear antigen)
- ptbp1a (polypyrimidine tract binding protein 1a)
- slc16a1b (solute carrier family 16 member 1b)
- rad21a (RAD21 cohesin complex component a)
- fgfr1a (fibroblast growth factor receptor 1a)
- cyp26b1 (cytochrome P450 family 26 subfamily B member 1)
